Transcription factor: ZFP1 (ZFP1 zinc finger protein)
Species: Homo sapiens
Database: ChEA3 tissue library, urinary
Content: genes co-expressed with the factor in samples of this tissue

Co-expressed genes (300):
MAK16, ZFR, SMARCA5, HNRNPK, ZNF77, DDX50, COPS2, DHX40, UBTD2, KIF2A, RIOK2, TRUB1, CTCF, CAPRIN1, NUDT21, MACIR, ZNF184, SMG8, TAF5, CCDC117, ASF1A, TFAM, SIRT1, RBM27, ZW10,
HNRNPR, WAPL, MIER3, RABEP1, IPO7, NEDD1, CBFB, VTA1, QKI, USP1, THRAP3, DHX9, MAP3K7, VBP1, C4orf46, NAE1, ZNF92, CKAP2, CRISPLD1, PEX3, KPNA3, TMPO, SYNCRIP, CBLL1, PPP4R2,
CDC23, THAP12, MSANTD4, BCLAF1, KIF5B, CUL4B, ABCE1, SMARCAD1, DNAJA2, YTHDF2, POLR2M, SAMTOR, SUPT16H, MTNAP1, FAM76B, DCLRE1A, NRAS, CSTF2, HNRNPC, HSF2, SLC25A17, ARMC1, HSDL1, SMC3, CUL2,
INTS13, MTMR2, EXOC5, POLR3B, AP3M1, SMC2, PLRG1, SIKE1, RPAP3, UBLCP1, NUP160, ALKBH8, WASF1, MCMBP, ASNSD1, BMI1, RAD21, ARL5B, ZBTB26, CTR9, C10orf88, GEMIN5, INTS9, IPO5, DDX20,
HSPA4, PRPF4, LDLRAD3, CNOT7, ZNF30, CETN3, POLR2B, ZNF214, CUL1, CDC5L, JADE3, RAP2A, NSMCE4A, PHF6, VPS26A, NUCKS1, KIAA1586, SPAST, METAP2, CRNKL1, XRN2, ABRAXAS2, NXT2, ZNF143, NOL11,
SMARCE1, CKAP5, NAP1L1, CSTF2T, NDC1, FUBP3, PPP1R8, PLK4, SRP72, PPP2CA, UBR7, NUP54, ING3, DESI2, TMEM237, PPP2R3C, SSX2IP, ABCB7, COPS4, TAF9B, ZNF449, KIF15, C18orf54, ZBED8L, SNW1,
EIF3M, GPR180, FAF2, BCCIP, LCA5, HMGB1, SP4, SENP1, CTDSPL2, KHDRBS1, KIF11, ASB7, IPO11, NOC3L, INTS14, MBLAC2, CSE1L, MSH6, ILF2, SMNDC1, SF3A3, FKTN, RNF20, PPIL4, ARHGAP19,
CSNK1G3, LMNB1, ZNF146, RNF2, COIL, ZMYM4, ZNF569, PUS7, TAF2, RBM18, POLR1F, CCDC43, ZNF287, TGDS, SLC35G1, FIGNL1, PRPF40A, DBF4, UBE2N, SERBP1, KLHL23, MORF4L2, IMPACT, PGBD1, MCTS2,
PPP1CC, WDCP, SLC39A10, SLC71A1, CNOT6, DIMT1, ZKSCAN4, XRCC5, ZBTB6, GDI2, EPRS1, EIF2S1, PPIL1, MCM6, ZFP37, SF3B2, NUFIP1, CHST10, CANX, CSDE1, SLC35B4, SSRP1, SAAL1, CCNA2, ZBTB33,
ATP2B1, USP28, CCNJ, ATF1, ZNF627, RNGTT, ZWILCH, SCFD1, DENR, GTPBP4, KIFBP, RPF2, IFT52, HNRNPLL, ZBTB10, BORA, LRCH2, NUSAP1, TMEM263, CEP170, LRRC40, SLC36A4, RNF138, RRM1, API5,
OBI1, PPAT, MSH2, VDAC3, AASDHPPT, RPL5, ZBTB24, LIN9, POT1, TOPORS, LBR, SRP9, PDCL, RPS10-NUDT3, CCT3, KATNA1, NCAPG, NUP88, CDC123, COMMD2, BBS10, E2F5, ZNF644, USP39, ZUP1,
ABCF2, LZTFL1, RANBP6, DTL, ZNF280C, TM9SF3, ZNF281, ZBTB34, COPB1, EIF3E, NKAPD1, KDM1A, CENPQ, POLD3, SET, TTK, CCDC112, CDC7, GSPT1, HMG20A, HBS1L, SRSF3, SIRAL1, AGPS, ZBTB14
